Disease: Wolfram-like syndrome
Species: Homo sapiens
Database: GenCC gene-disease validity submissions
Identifier: MONDO:0013673

Genes (1):
- WFS1 (wolframin ER transmembrane glycoprotein): definitive (autosomal dominant, Ambry Genetics); definitive (autosomal dominant, ClinGen) PMID:16648378 PMID:18544103; strong (autosomal dominant, Genomics England PanelApp); strong (autosomal dominant, Labcorp Genetics (formerly Invitae)) PMID:222300 PMID:606201; 4 more
